Organism: Homo sapiens
Source: Enrichr library IDG Drug Targets 2022
Set type: protein targets of a drug or compound
Resource: https://drugcentral.org/

Genes (16):
MB, CA1, ALOX15, PTGS2, CA2, CNR1, ALOX5AP, CA9, CA12, NR1I3, CA7, CA14, CA13, TRPV1, CA4, CA3

Gene set: Paracetamol
